# Bryant-Li-Bhoj neurodevelopmental syndrome

Organism: Homo sapiens
Source: Alliance of Genome Resources disease annotations
Evidence codes: IEA electronic annotation

An autosomal dominant intellectual developmental disorder that is characterized by developmental delay / intellectual disability (typically in the severe range) and nonspecific craniofacial abnormalities.

Associated genes (20):
- H3-3A (H3.3 histone A): implicated via orthology, IEA based on HHT1 (Sce), HHT2 (Sce)
- H3-3B (H3.3 histone B): implicated via orthology, IEA based on HHT1 (Sce), HHT2 (Sce)
- H3-4 (H3.4 histone, cluster member): implicated via orthology, IEA based on HHT1 (Sce), HHT2 (Sce)
- H3-5 (H3.5 histone): implicated via orthology, IEA based on HHT1 (Sce), HHT2 (Sce)
- H3-7 (H3.7 histone (putative)): implicated via orthology, IEA based on HHT1 (Sce), HHT2 (Sce)
- H3C1 (H3 clustered histone 1): implicated via orthology, IEA based on HHT1 (Sce), HHT2 (Sce)
- H3C10 (H3 clustered histone 10): implicated via orthology, IEA based on HHT1 (Sce), HHT2 (Sce)
- H3C11 (H3 clustered histone 11): implicated via orthology, IEA based on HHT1 (Sce), HHT2 (Sce)
- H3C12 (H3 clustered histone 12): implicated via orthology, IEA based on HHT1 (Sce), HHT2 (Sce)
- H3C13 (H3 clustered histone 13): implicated via orthology, IEA based on HHT1 (Sce), HHT2 (Sce)
- H3C14 (H3 clustered histone 14): implicated via orthology, IEA based on HHT1 (Sce), HHT2 (Sce)
- H3C15 (H3 clustered histone 15): implicated via orthology, IEA based on HHT1 (Sce), HHT2 (Sce)
- H3C2 (H3 clustered histone 2): implicated via orthology, IEA based on HHT1 (Sce), HHT2 (Sce)
- H3C3 (H3 clustered histone 3): implicated via orthology, IEA based on HHT1 (Sce), HHT2 (Sce)
- H3C4 (H3 clustered histone 4): implicated via orthology, IEA based on HHT1 (Sce), HHT2 (Sce)
- H3C6 (H3 clustered histone 6): implicated via orthology, IEA based on HHT1 (Sce), HHT2 (Sce)
- H3C7 (H3 clustered histone 7): implicated via orthology, IEA based on HHT1 (Sce), HHT2 (Sce)
- H3C8 (H3 clustered histone 8): implicated via orthology, IEA based on HHT1 (Sce), HHT2 (Sce)
- H3Y1 (H3.Y histone 1): implicated via orthology, IEA based on HHT1 (Sce), HHT2 (Sce)
- H3Y2 (H3.Y histone 2): implicated via orthology, IEA based on HHT1 (Sce), HHT2 (Sce)

Identifier: DOID:0051010
Parent terms: is a autosomal dominant intellectual developmental disorder
Child terms with annotated genes: Bryant-Li-Bhoj neurodevelopmental syndrome 1 (1); Bryant-Li-Bhoj neurodevelopmental syndrome 2 (1)
